Organism: Homo sapiens
Source: Enrichr library Rare Diseases GeneRIF ARCHS4 Predictions
Set type: genes associated with a disease
Resource: https://www.ncbi.nlm.nih.gov/gene/about-generif

Genes (200):
S100A11 SDC4 CENPB NDST1 SEC61A1 ISY1-RAB43 ITGB1 PTPN1 TMBIM1 CRTAP ADAM15 ZC3H12A SPHK1 CDC42BPB CANT1 ECE1 SCAF1 B4GALT5 ANXA11 CD151 SLC16A3 ABCC1 MLEC SRC EHD2
NECTIN2 MYOF NUCB1 NFE2L1 AKT1 TFE3 EPAS1 SNX33 PIEZO1 GRINA MYO1E EPHA2 ERGIC1 GNB2 SLC12A4 FLII SLC39A7 EXT2 PLCB3 PLXNB2 FOSL2 EHD4 ARHGEF11 PALM2AKAP2 UBE2Z
SURF4 SPSB1 APLP2 CAPN1 SELENON TNIP1 ANO6 RAB35 P4HB SNX9 LAMB2 ITPR3 GCN1 TPM4 SMG5 ANKRD52 CTNND1 SUPT6H FLNA MYH9 TNS3 GPR107 ITPKC EXT1 FAM120A
CALR OGFR SERINC2 CHPF2 SHB AKT1S1 HNRNPUL1 INF2 RAD23B PRKCSH SEC16A CARM1 SZRD1 RHOC TICAM1 BCL9L CKAP4 CLCF1 CYFIP1 BCL3 ADAM9 RAB5C NACC1 NOTCH2 GALNT2
NIBAN2 SHC1 LAMP1 GRN PXDC1 MGAT4B GIPC1 SRXN1 HDGF MYO1C LRRC59 APH1A LASP1 EHD1 TNFRSF12A NHSL3 TRIP10 CAPNS1 INTS1 RRAS KDM5C SEPTIN9 NCOR2 IL13RA1 SDF4
OSMR MOGS CTNNA1 COPG1 FURIN ITGA3 VCP PFKFB3 LRP10 ABL1 WDR1 PKM LAMC1 RRBP1 UPF1 BCAR1 ERF HDLBP TJP2 PLOD1 TUBB6 NOP9 MMP14 STEAP3 LRP5
SLC4A2 SBNO2 EIF3B CAST TPD52L2 PTBP1 PPARD ANXA5 IRAK1 LMNA MVP ACTN1 PHRF1 ZDHHC5 TSPAN4 MAPKAPK2 TIMP2 CHMP4B TRIM25 CDC42EP1 CLIC4 SQSTM1 CAPN2 TMEM63B PVR
MAFK ATP13A3 PXN ICAM1 CNOT12 TMEM214 MICALL1 IER3 ACTN4 ITGB5 EIF4G1 GANAB KIRREL1 YKT6 BLTP2 TAOK2 U2AF2 MGAT1 CERS2 TRAF7 GNG12 TLN1 INPPL1 FLNB SERPINH1

Set: Malignant mesothelioma
